Organism: Rattus norvegicus
Source: miEAA, miRWalk GO mature

microRNAs (1):
- rno-miR-494-3p

microRNA set: GO0060512 prostate gland morphogenesis
